DENSPM
Homo sapiens, DSigDB

Evidence: PubChem bioassay activity

Targets (1):
- TDP1 (tyrosyl-DNA phosphodiesterase 1): Potency 3.7586 uM
